mmu-miR-343
Mus musculus, DIANA-TarBase v9

Targets supported by HITS-CLIP (9):
Atp1b3 Cdc42 Dlst Eif3l Fnbp1l G3bp2 Sfpq Ube3a Zcchc2
